Gene set: 2,4-PYRIDINEDICARBOXYLIC ACID TTD 00000454
Species: Homo sapiens
Database: Enrichr library DSigDB
Set type: genes related to a drug: targets, kinase assay hits, perturbation signatures and literature links
Resource: http://tanlab.ucdenver.edu/DSigDB/DSigDBv1.0/

Genes (11):
EGLN2 SIX1 NR0B1 EGLN1 KDM4C KDM4A KDM4E BAZ2B TACC3 ARNT GAPDH
